Relations of Homo sapiens MCC in MSigDB transcription factor motif sets, through Pathway Commons

MCC has its expression controlled by AR; DDIT3; ESRRA; ETS2; FOXA1; FOXD1; FOXF2; FOXI1; FOXJ1; FOXQ1; LEF1; NR3C1; POU2F1; RORA.